Organism: Homo sapiens
Source: Enrichr library lncHUB lncRNA Co-Expression
Set type: genes whose expression correlates most with the named gene across public RNA-seq samples
Resource: https://amp.pharm.mssm.edu/lnchub/

Genes (100):
- UNC93B1 (unc-93B1 regulator of TLR signaling)
- CD47 (CD47 molecule)
- EPPK1 (epiplakin 1)
- MAL2 (mal, T cell differentiation protein 2)
- B3GNT3 (UDP-GlcNAc:betaGal beta-1,3-N-acetylglucosaminyltransferase 3)
- TNFRSF10A (TNF receptor superfamily member 10a)
- MAP3K21 (mitogen-activated protein kinase kinase kinase 21)
- MEX3D (mex-3 RNA binding family member D)
- NPSR1 (neuropeptide S receptor 1)
- CNKSR1 (connector enhancer of kinase suppressor of Ras 1)
- SACK1H (scaffolding CK1 anchoring protein H)
- F8A2 (coagulation factor VIII associated 2)
- STPG4 (sperm-tail PG-rich repeat containing 4)
- PATL1 (PAT1 homolog 1, processing body mRNA decay factor)
- MYO19 (myosin XIX)
- MSLN (mesothelin)
- HELZ2 (helicase with zinc finger 2)
- BLID (BH3-like motif containing, cell death inducer)
- CASP8 (caspase 8)
- SFT2D2 (SFT2 domain containing 2)
- CXCL16 (C-X-C motif chemokine ligand 16)
- RHOF (ras homolog family member F, filopodia associated)
- ZBP1 (Z-DNA binding protein 1)
- ANXA11 (annexin A11)
- MROH6 (maestro heat like repeat family member 6)
- PHLDA2 (pleckstrin homology like domain family A member 2)
- KCNK1 (potassium two pore domain channel subfamily K member 1)
- EPSTI1 (epithelial stromal interaction 1)
- EPHA2 (EPH receptor A2)
- ZDHHC20 (zDHHC palmitoyltransferase 20)
- GPRC5A (G protein-coupled receptor class C group 5 member A)
- UPF2 (UPF2 regulator of nonsense mediated mRNA decay)
- OTUD4 (OTU deubiquitinase 4)
- TNFSF9 (TNF superfamily member 9)
- NMI (N-myc and STAT interactor)
- BATF2 (basic leucine zipper ATF-like transcription factor 2)
- PSMB2 (proteasome 20S subunit beta 2)
- RNF213 (ring finger protein 213)
- SPINT4 (serine peptidase inhibitor, Kunitz type 4)
- CLCF1 (cardiotrophin like cytokine factor 1)
- CD2AP (CD2 associated protein)
- SAMD10 (sterile alpha motif domain containing 10)
- CHRAC1 (chromatin accessibility complex subunit 1)
- CLDN6 (claudin 6)
- RCC1 (regulator of chromosome condensation 1)
- TMEM120B (transmembrane protein 120B)
- C19orf33 (chromosome 19 open reading frame 33)
- AHR (aryl hydrocarbon receptor)
- HDGF (heparin binding growth factor)
- TMEM238 (transmembrane protein 238)
- INAVA (innate immunity activator)
- VMP1 (vacuole membrane protein 1)
- LHFPL5 (LHFPL tetraspan subfamily member 5)
- PRKCI (protein kinase C iota)
- ITGB4 (integrin subunit beta 4)
- EXPH5 (exophilin 5)
- SPIN4 (spindlin family member 4)
- TOR4A (torsin family 4 member A)
- TONSL (tonsoku like, DNA repair protein)
- MCU (mitochondrial calcium uniporter)
- IER5L (immediate early response 5 like)
- MST1R (macrophage stimulating 1 receptor)
- XPR1 (xenotropic and polytropic retrovirus receptor 1)
- CASP10 (caspase 10)
- KLF5 (KLF transcription factor 5)
- RHBDF2 (rhomboid 5 homolog 2)
- MUC16 (mucin 16, cell surface associated)
- HMGA1 (high mobility group AT-hook 1)
- MACC1 (MET transcriptional regulator MACC1)
- S100A10 (S100 calcium binding protein A10)
- TRIM17 (tripartite motif containing 17)
- SLC52A2 (solute carrier family 52 member 2)
- CNNM4 (cyclin and CBS domain divalent metal cation transport mediator 4)
- MUC1 (mucin 1, cell surface associated)
- CMTM7 (CKLF like MARVEL transmembrane domain containing 7)
- WNT10A (Wnt family member 10A)
- SH2D3A (SH2 domain containing 3A)
- ZSWIM4 (zinc finger SWIM-type containing 4)
- SLC39A4 (solute carrier family 39 member 4)
- CDR2L (cerebellar degeneration related protein 2 like)
- ADGRF1 (adhesion G protein-coupled receptor F1)
- MKRN2OS (MKRN2 opposite strand)
- LSR (lipolysis stimulated lipoprotein receptor)
- BLACAT1 (BLACAT1 overlapping LEMD1 locus)
- UBE2D1 (ubiquitin conjugating enzyme E2 D1)
- PLEC (plectin)
- BCL9L (BCL9 like)
- MYH14 (myosin heavy chain 14)
- ECT2 (epithelial cell transforming 2)
- CLDN7 (claudin 7)
- PPP1R14B (protein phosphatase 1 regulatory inhibitor subunit 14B)
- PKP2 (plakophilin 2)
- PTPRU (protein tyrosine phosphatase receptor type U)
- XKR9 (XK related 9)
- SRPK1 (SRSF protein kinase 1)
- ETV7 (ETS variant transcription factor 7)
- BORA (BORA aurora kinase A activator)
- OVOL2 (ovo like zinc finger 2)
- FBXL6 (F-box and leucine rich repeat protein 6)
- DTX2 (deltex E3 ubiquitin ligase 2)

Gene set: LINC02474
